Organism: Saccharomyces cerevisiae S288C
Source: Saccharomyces Genome Database phenotype annotations

Genes whose perturbation gives this phenotype (9):
- SAT4 (serine/threonine protein kinase SAT4): reduction of function, systematic mutation set, glycerol PMID:34663920
- STH1 (RSC chromatin remodeling complex ATPase subunit STH1): conditional, classical genetics, 2% EtOH, 2% glycerol PMID:20110349
- MSN4 (stress-responsive transcriptional activator MSN4): reduction of function, systematic mutation set, glycerol PMID:34663920
- PMR1 (Ca(2+)/Mn(2+)-transporting P-type ATPase PMR1): null, classical genetics, SCGlycerol PMID:30934859
- POR1 (porin POR1): unspecified, classical genetics, nonfermentable carbon source, slightly improved growth on ethanol-, glycerol-containing media relative to wt PMID:38290597; unspecified, classical genetics, nonfermentable carbon source, significantly improved respiratory growth on ethanol-, glycerol-containing media relative to wt PMID:38290597
- SUT532 (ncRNA): null, classical genetics, YP + 2% glycerol PMID:33493158
- MKK1 (mitogen-activated protein kinase kinase MKK1): reduction of function, systematic mutation set, glycerol PMID:34663920
- SNF1 (AMP-activated serine/threonine-protein kinase catalytic subunit SNF1): reduction of function, systematic mutation set, glycerol PMID:34663920
- MCK1 (serine/threonine/tyrosine protein kinase MCK1): reduction of function, systematic mutation set, glycerol PMID:34663920

Further genes annotated to more specific terms (99):
- ADA2 (chromatin-binding transcription regulator ADA2)
- ADK1 (adenylate kinase ADK1)
- AFT1 (DNA-binding transcription factor AFT1)
- APL2 (Apl2p)
- APL5 (Apl5p)
- APL6 (AP-3 complex subunit beta)
- APM1 (Apm1p)
- APM3 (Apm3p)
- APS1 (Aps1p)
- APS3 (Aps3p)
- ARL1 (Arf family GTPase ARL1)
- ARL3 (Arf family GTPase ARL3)
- ASC1 (40S ribosomal protein RACK1 ASC1)
- ATX1 (copper metallochaperone ATX1)
- CCC2 (Cu(2+)-transporting P-type ATPase CCC2)
- CDC50 (aminophospholipid translocase regulatory protein CDC50)
- COA4 (Coa4p)
- COG1 (Golgi transport complex subunit COG1)
- COG5 (Golgi transport complex subunit COG5)
- COG6 (Golgi transport complex subunit COG6)
- COG7 (Golgi transport complex subunit COG7)
- COG8 (Golgi transport complex subunit COG8)
- COX12 (cytochrome c oxidase subunit VIb)
- CTF8 (Ctf8p)
- CTR1 (high-affinity Cu transporter CTR1)
- DHH1 (DExD/H-box ATP-dependent RNA helicase DHH1)
- ERG24 (delta(14)-sterol reductase)
- ERS1 (cystinosin-like protein ERS1)
- GAL11 (Gal11p)
- GAL80 (transcription regulator GAL80)
- GCN5 (histone acetyltransferase GCN5)
- GEF1 (Gef1p)
- HAP3 (Hap3p)
- HFA1 (acetyl-CoA carboxylase HFA1)
- HPR1 (Hpr1p)
- IKI1 (Elongator subunit IKI1)
- IRC4 (Irc4p)
- IRS4 (Irs4p)
- IWR1 (Iwr1p)
- MAC1 (Mac1p)
- MAK10 (Mak10p)
- MAK3 (peptide alpha-N-acetyltransferase MAK3)
- MDM31 (Mdm31p)
- MGA2 (Mga2p)
- MZM1 (Mzm1p)
- NGG1 (histone acetyltransferase NGG1)
- NHX1 (bifunctional K:H/Na:H antiporter NHX1)
- OPI1 (transcriptional regulator OPI1)
- OPI3 (bifunctional phosphatidyl-N-methylethanolamine N-methyltransferase/phosphatidyl-N-dimethylethanolamine N-methyltransferase)
- PEP3 (tethering complex subunit PEP3)
- PGD1 (Pgd1p)
- PHO86 (Pho86p)
- PKR1 (Pkr1p)
- QCR9 (ubiquinol--cytochrome-c reductase subunit 9)
- RAV1 (Rav1p)
- RAV2 (Rav2p)
- RCY1 (Rcy1p)
- RGA1 (GTPase-activating protein RGA1)
- RGP1 (Rgp1p)
- RIC1 (Ric1p)
- RIM13 (Rim13p)
- RIM8 (Rim8p)
- RPL42B (60S ribosomal protein eL42 RPL42B)
- SNF8 (ESCRT-II subunit protein SNF8)
- SPT8 (SAGA complex subunit SPT8)
- SRB2 (Srb2p)
- SRB5 (Srb5p)
- STV1 (H(+)-transporting V0 sector ATPase subunit a)
- SYS1 (Sys1p)
- VAM6 (Vam6p)
- VMA1 (H(+)-transporting V1 sector ATPase subunit A)
- VMA11 (H(+)-transporting V0 sector ATPase subunit c')
- VMA13 (H(+)-transporting V1 sector ATPase subunit H)
- VMA16 (H(+)-transporting V0 sector ATPase subunit c'')
- VMA2 (H(+)-transporting V1 sector ATPase subunit B)
- VMA21 (Vma21p)
- VMA3 (H(+)-transporting V0 sector ATPase subunit c)
- VMA4 (H(+)-transporting V1 sector ATPase subunit E)
- VMA6 (H(+)-transporting V0 sector ATPase subunit d)
- VMA7 (H(+)-transporting V1 sector ATPase subunit F)
- VPH2 (Vph2p)
- VPS20 (ESCRT-III subunit protein VPS20)
- VPS3 (CORVET complex subunit VPS3)
- VPS33 (tethering complex ATP-binding subunit VPS33)
- VPS52 (Vps52p)
- VPS53 (Vps53p)
- VPS61 (Dubious open reading frame; unlikely to encode a functional protein, based on available experimental and comparative sequence data; not conserved in closely related Saccharomyces species; 4% of ORF overlaps the verified gene RGP1; deletion causes a vacuolar protein sorting defect)
- VPS63 (Vps63p)
- YDR203W
- YDR269C
- YDR271C
- YDR455C
- YDR509W
- YMR245W
- YPL261C (uncharacterized protein)
- YPR050C
- YPR123C
- YPT31 (Rab family GTPase YPT31)
- YPT6 (Rab family GTPase YPT6)

Phenotype: respiratory growth: increased
Growth while utilizing a nonfermentable carbon source.
Child terms with annotated genes: respiratory growth: increased (copper(II) sulfate) (98); respiratory growth: increased (lactate) (1)
